Organism: Homo sapiens
Source: TFLink, small- and large-scale evidence

Targets (69):
- ZDHHC17 (zDHHC palmitoyltransferase 17)
- ELOVL2 (ELOVL fatty acid elongase 2)
- SYCP2 (synaptonemal complex protein 2)
- POMGNT1 (protein O-linked mannose N-acetylglucosaminyltransferase 1 (beta 1,2-))
- TUBA1C (tubulin alpha 1c)
- FCHO2 (FCH and mu domain containing endocytic adaptor 2)
- EZR (ezrin)
- PDE7A (phosphodiesterase 7A)
- SLC6A1 (solute carrier family 6 member 1)
- TRIM15 (tripartite motif containing 15)
- ALDOA (aldolase, fructose-bisphosphate A)
- HAPLN2 (hyaluronan and proteoglycan link protein 2)
- BRINP3 (BMP/retinoic acid inducible neural specific 3)
- ADA (adenosine deaminase)
- NOL6 (nucleolar protein 6)
- TRIP12 (thyroid hormone receptor interactor 12)
- TDRD12 (tudor domain containing 12)
- BORCS6 (BLOC-1 related complex subunit 6)
- NPAS3 (neuronal PAS domain protein 3)
- CD160 (CD160 molecule)
- SNAP25 (synaptosome associated protein 25)
- RND1 (Rho family GTPase 1)
- TTC1 (tetratricopeptide repeat domain 1)
- HOXA2 (homeobox A2)
- BBX (BBX high mobility group box domain containing)
- MTO1 (mitochondrial tRNA translation optimization 1)
- WTIP (WT1 interacting protein)
- NLE1 (notchless homolog 1)
- PCDH17 (protocadherin 17)
- SEC62 (SEC62 preprotein translocation factor)
- ZNF358 (zinc finger protein 358)
- SOBP (sine oculis binding protein homolog)
- FES (FES proto-oncogene, tyrosine kinase)
- SDC4 (syndecan 4)
- EBPL (EBP like)
- EXOSC2 (exosome component 2)
- FAM168A (family with sequence similarity 168 member A)
- EBF1 (EBF transcription factor 1)
- TLX1 (T cell leukemia homeobox 1)
- PRKAG2 (protein kinase AMP-activated non-catalytic subunit gamma 2)
- RHBDD1 (rhomboid domain containing 1)
- HAPLN4 (hyaluronan and proteoglycan link protein 4)
- IL20RA (interleukin 20 receptor subunit alpha)
- CWC25 (CWC25 spliceosome associated protein)
- GGACT (gamma-glutamylamine cyclotransferase)
- RFX4 (regulatory factor X4)
- FMN2 (formin 2)
- HEBP2 (heme binding protein 2)
- NCKAP1L (NCK associated protein 1 like)
- BAIAP2L1 (BAR/IMD domain containing adaptor protein 2 like 1)
- PLCL2 (phospholipase C like 2)
- CCNG1 (cyclin G1)
- VANGL1 (VANGL planar cell polarity protein 1)
- CCSER1 (coiled-coil serine rich protein 1)
- PRKD1 (protein kinase D1)
- CPEB1 (cytoplasmic polyadenylation element binding protein 1)
- ZNF280D (zinc finger protein 280D)
- COPS3 (COP9 signalosome subunit 3)
- TNFRSF11A (TNF receptor superfamily member 11a)
- RAI14 (retinoic acid induced 14)
- MDFIC (MyoD family inhibitor domain containing)
- FAM177A1 (family with sequence similarity 177 member A1)
- ABCA1 (ATP binding cassette subfamily A member 1)
- HHATL (hedgehog acyltransferase like)
- ETS2 (ETS proto-oncogene 2, transcription factor)
- NAPSA (napsin A aspartic peptidase)
- SCN3B (sodium voltage-gated channel beta subunit 3)
- AMACR (alpha-methylacyl-CoA racemase)
- TUBGCP3 (tubulin gamma complex component 3)

Transcription factor: ZNF202 (zinc finger protein 202)
